# THAP9 (THAP domain containing 9)

Organism: Homo sapiens
Source: ChEA3 tissue library, ovary
Content: genes co-expressed with the factor in samples of this tissue

Co-expressed genes (300):
RP11-430C1.2 ICE2 TAS2R15P RP11-674I16.2 RP11-927P21.5 RP11-729L2.2 RP11-179A10.2 RLIG1 RP11-9D8.1 EEF1A1P31 PMS2P5 SERPINB13 B3GAT2 CEP83 HSPA8P7 SDAD1P1 TAS2R31 HSPA8P11 KRT8P3 HNRNPA3P1 ZSCAN16 RP11-397J20.1 AC126544.4 OR2V1 OR4A11P
RP11-609L23.2 CTA-326K9.1 SETP7 RP11-419M24.1 RP11-679I18.4 UBE2L4 SFR1P1 RP11-336N8.2 AC002075.4 RPLP2P1 RPS7P12 AC007064.22 RP11-262M14.2 RPL23AP80 AC002310.10 TAF9BP2 MIX23P5 FDPSP4 RP11-158D2.1 RP1-308E4.1 RP11-646E18.3 RPS27P29 EBAG9P1 CICP2 RPL12P21
RALGPS2 RP11-252I14.1 AC108059.4 AC093106.6 SAP18P2 CLNS1AP1 RP11-417N10.5 DNAJC19P8 VN2R3P AC005086.2 RP5-849H19.2 RAD1P1 CDCA4P1 MGAT4EP RP11-628J14.1 HSPE1P27 RP11-87O11.1 OR4N1P RP1-190J20.2 GRAMD4P3 ZNF849P SLC19A4P RAB6C CBX5P1 AADAT
USP9YP21 RP5-961K14.2 TRBV5-6 RPL29P12 FRA10AC1 RP11-393I2.2 RP11-123N4.4 SLAMF9 RP11-534L20.4 XKR3 SETP1 RP11-341D18.5 TBX5 CD8B2 RP5-994D16.11 RPS27P23 OGFOD1P1 RP11-30L15.4 EXOC5P1 GSTT4 ZAR1L RP11-255B23.1 HNRNPDLP2 KRTAP5-4 RP11-34P13.16
RP13-177J6.4 HNRNPA1P47 ATOH7 HNRNPA1P52 RP11-6B6.3 UCN2 CDCA3 ACRBP SLC39A12 RP11-561O4.1 MPHOSPH8 YPEL2 MTND2P40 KRABD2 OR5P4P JRKL KRT8P22 POLR3C RP11-382H24.2 DCAF13P3 SLC4A9 CTD-2535L24.2 RP11-432B6.3 CSNK2A3 TRMO
RP11-173G21.1 DRC7 TERF1P1 KRT17P3 NF1P12 PPATP1 RNF212B BNIP3P29 AC006328.1 AC012005.2 RBM45 RP11-2G17.1 RP13-93L13.1 FAM133CP AL121657.4 RP11-18B3.3 COX6CP8 CCDC30 RPL5P18 RP11-42O15.2 NPM1P28 HNRNPA1P73 OR7E117P HIGD1C THAP12P2
RP11-332O19.2 RP11-310H4.6 CTRL LSMEM1 RP3-415N12.1 RAB41 CTA-415G2.2 PCDHB9 RP11-5A11.2 ZNF736P8Y GSX2 AC005776.1 MTCO3P17 BTBD10P2 MTND1P34 RPS3AP46 RP11-12A20.4 HORMAD1 RP1-140K8.2 ETF1P1 OR4A14P PNRC2P1 RP11-107K17.2 RP11-317B7.2 CTAGE11P
RPL21P32 FARSBP1 RP11-204E4.4 SETP11 RPL12P14 HNRNPA1P11 SUPT3H AC092106.1 HNRNPKP3 RP11-257I8.1 HNRNPCP8 RP11-481A20.10 AC023128.2 IL6STP1 SETP22 KLHDC1 GPX1P2 RP11-478B9.3 AC105402.2 ZFP30 AC138517.6 UNC93B6 RP11-359H18.2 RP11-302F12.2 AGGF1P3
VSX2 SPP2 RP11-193H5.8 IL33R RP3-405J10.5 HNRNPA1P36 CNOT6LP1 NIPSNAP3B TPM3P7 RP11-313I2.5 TAS2R19 RPL31P58 CTD-2083E4.5 PFN1P2 ETV3L CBX3P5 RP11-102M11.1 CPLANE1 RP11-1217F2.9 RPS10P3 AC124914.3 HNRNPA1P37 RP11-365O16.5 SEPTIN14P12 RP11-484D2.3
CTD-2122P11.1 CA6 AC139103.1 COLEC10 RPL31P7 RGS6 HNRNPA1P13 RP11-39C10.1 RP11-22B10.3 AC009963.6 TLK1P1 RP11-673D15.8 MTND4P13 NOP56P3 RP6-24A23.6 ZSCAN5DP ERMN NKAPP1 RP11-1074O12.1 AC007326.9 ZNF239 RPL17P26 L1TD1 AC004019.10 ZC3H15
RP11-744D14.1 TATDN2P1 LILRA1 RP5-928E24.4 RPL21P129 KIAA1143 MTA3 COA1 DORIP1 HSFY2 RPL12P4 DUTP2 RPL7P10 RP11-474L11.5 LGI2 RP11-365D23.4 RBMXP4 SETP20 GPR141 RP11-760D2.7 CYP3A7-CYP3A51P SCG3 RP11-252O18.3 KRT8P24 AC000095.9
UBTFL9 RMI1 SETP3 AP000866.1 KPNA7 SEL1L2 GMEB1 RP11-193I22.2 HNRNPDP1 RPL17P20 RPL21P127 C3orf62 PDCL3P5 CRIPTO LETM1P2 CTD-2318O12.1 RP11-9L18.2 RPS13P2 NTSR2 DYNLT2 RP11-20I20.1 CTAGE16P CALM2P4 KRTAP4-1 ZNF37A
